Therapeutic Target Database, successful target

Drugs by highest clinical status
Approved: Siltuximab
Phase 3: Olokizumab (modulator); Ziltivekimab; RG6179; Sirukumab (inhibitor)
Phase 2: Clazakizumab (inhibitor); CDP-6038 (modulator); ALD-518 (modulator); YSIL6 (inhibitor); PF-04236921 (inhibitor)
Phase 1: Gerilimzumab; MEDI5117 (modulator); C326 (inhibitor); OP-R003 (modulator); SAR444419

Function: It is a potent inducer of the acute phase response. Plays an essential role in the final differentiation of B-cells into Ig-secreting cells Involved in lymphocyte and monocyte differentiation. Acts on B-cells, T-cells, hepatocytes, hematopoietic progenitor cells and cells of the CNS. Required for the generation of T(H)17 cells. Also acts as a myokine. It is discharged into the bloodstream after muscle contraction and acts to increase the breakdown of fats and to improve insulin resistance. It induces myeloma and plasmacytoma growth and induces nerve cells differentiation. Cytokine with a wide variety of biological functions.
Class: Cytokine: interleukin
Synonyms: Interferon beta-2; IL-6; IFNB2; IFN-beta-2; Hybridoma growth factor; CTL differentiation factor; CDF; BSF-2; B-cell stimulatory factor 2
Gene: IL6
Target: Interleukin-6 (IL6)
